Organism: Homo sapiens
Source: Probes & Drugs

Targets (6):
- GLRA3 (glycine receptor alpha 3): antagonist
- CNR1 (cannabinoid receptor 1): biochemical pActivity 9.14
- CNR2 (cannabinoid receptor 2): agonist; biochemical pActivity 9.55; cellular pActivity 8.57
- GLRA2 (glycine receptor alpha 2): antagonist
- GLRA1 (glycine receptor alpha 1): potentiator; cellular pActivity 5.57
- GPR55 (G protein-coupled receptor 55): agonist; biochemical pActivity 7.59

Compound: HU-210
